Organism: Homo sapiens
Source: Harmonizome dataset Pathway Commons Protein-Protein Interactions
Set type: interacting protein
Association: protein-protein associations from low-throughput or high-throughput protein-protein interaction data
Measurement: association by data aggregation

Genes (34):
- AGRN (agrin)
- ANXA7 (annexin A7)
- CDKN1A (cyclin dependent kinase inhibitor 1A)
- CLEC2L (C-type lectin domain family 2 member L)
- CNTF (ciliary neurotrophic factor)
- CRB1 (crumbs cell polarity complex component 1)
- ELOC (elongin C)
- EXT1 (exostosin glycosyltransferase 1)
- FABP4 (fatty acid binding protein 4)
- GALNT5 (polypeptide N-acetylgalactosaminyltransferase 5)
- GPC1 (glypican 1)
- GPC2 (glypican 2)
- GPC3 (glypican 3)
- GPC4 (glypican 4)
- GPC5 (glypican 5)
- GPC6 (glypican 6)
- GSKIP (GSK3B interacting protein)
- HNF4A (hepatocyte nuclear factor 4 alpha)
- HSPG2 (heparan sulfate proteoglycan 2)
- HYOU1 (hypoxia up-regulated 1)
- NRF1 (nuclear respiratory factor 1)
- PFDN1 (prefoldin subunit 1)
- RPS29 (ribosomal protein S29)
- SDC1 (syndecan 1)
- SDC2 (syndecan 2)
- SDC3 (syndecan 3)
- SDC4 (syndecan 4)
- SLC22A2 (solute carrier family 22 member 2)
- SMN2 (survival of motor neuron 2, centromeric)
- SNCG (synuclein gamma)
- STK16 (serine/threonine kinase 16)
- TK1 (thymidine kinase 1)
- TRAP1 (TNF receptor associated protein 1)
- UBC (ubiquitin C)

Set: EXT2
exostosin glycosyltransferase 2. This gene encodes one of two glycosyltransferases involved in the chain elongation step of heparan sulfate biosynthesis. Mutations in this gene cause the type II form of multiple exostoses. Alternatively spliced transcript variants encoding different isoforms have been noted for this gene. [provided by RefSeq, Jul 2008] (NCBI Entrez Gene Database, 2132)
Link: http://www.ncbi.nlm.nih.gov/gene/2132
